LGALS12 (Homo sapiens): relations recorded in MSigDB transcription factor motif sets

LGALS12 has its expression controlled by ALX1; ATP12A; CEBPB; TRAF4; VSX1.